hydrolase activity acting on ester bonds
Homo sapiens, miEAA, miRPathDB GO Molecular function mature

microRNAs (14):
hsa-miR-1-3p, hsa-miR-103a-3p, hsa-miR-16-5p, hsa-miR-200b-3p, hsa-miR-200c-3p, hsa-miR-206, hsa-miR-29c-5p, hsa-miR-31-3p, hsa-miR-3201, hsa-miR-369-3p, hsa-miR-4682, hsa-miR-4791, hsa-miR-625-3p, hsa-miR-6824-5p
